Organism: Homo sapiens
Source: Enrichr library Rummagene kinases
Set type: gene sets mined from supplementary tables of open-access papers
Resource: https://rummagene.com/

Genes (23):
- ACP5 (acid phosphatase 5, tartrate resistant)
- CANT1 (calcium activated nucleotidase 1)
- ECEL1 (endothelin converting enzyme like 1)
- GALNT5 (polypeptide N-acetylgalactosaminyltransferase 5)
- GJC1 (gap junction protein gamma 1)
- GPR143 (G protein-coupled receptor 143)
- IGSF10 (immunoglobulin superfamily member 10)
- KRTAP5-4 (keratin associated protein 5-4)
- MNMIP1 (manchette microtubule inner protein 1)
- MT3 (metallothionein 3)
- PCDHB3 (protocadherin beta 3)
- PKP1 (plakophilin 1)
- PLPPR4 (phospholipid phosphatase related 4)
- RAD23B (RAD23 nucleotide excision repair protein B)
- RASA2 (RAS p21 protein activator 2)
- RMP64 (ribonuclease MRP subunit p64)
- SNX16 (sorting nexin 16)
- TCF7 (transcription factor 7)
- TIPARP (TCDD inducible poly(ADP-ribose) polymerase)
- TMEM200B (transmembrane protein 200B)
- TNNT3 (troponin T3, fast skeletal type)
- VPS25 (vacuolar protein sorting 25 homolog)
- ZNF382 (zinc finger protein 382)

Gene set: PMC10363146-41598 2023 38681 MOESM1 ESM.pdf-369-LRRK1 LRRK1
Study: PMC10363146
